protein methylation (GO:0006479)
Caenorhabditis elegans, WormEnrichr library GO Biological Process GeneRIF Predicted zscore

Set type: genes predicted for the term from their co-expression with genes already linked to it

Genes (200):
aap-1, apc-1, apc-17, aspm-1, athp-1, athp-2, atl-1, B0001.2, B0511.12, bath-11, bath-12, bath-14, bath-19, bath-2, bath-21, bath-34, bath-7, bltp-2, btf-1, C09D4.4, C16A11.3, C16A11.4, C16C8.21, C17G10.1, C18H2.2,
C27F2.7, C28A5.1, C30G12.6, C32D5.10, C50B6.3, catp-6, cep-1, citk-2, cku-70, clk-2, coh-3, coh-4, cpb-3, D1044.6, dars-2, dcaf-1, ddx-19, dgk-4, dna-2, dom-3, drh-3, drp-1, duo-1, duo-3, ego-1,
elpc-1, eri-1, F01G4.4, F25G6.9, F26F2.7, F26G1.1, F45F2.10, F46B6.5, F52C6.3, F54D10.4, F54E12.2, F55A11.4, fbxa-197, fbxa-198, gla-3, gld-3, gldr-2, glh-3, glp-1, gon-4, gro-1, H04D03.2, H05L14.2, hcp-1, hcp-2,
herd-1, heri-1, him-1, him-17, hira-1, hpo-40, hrde-1, hrpk-2, hsr-9, htp-3, hum-2, ints-1, ints-2, ints-4, ints-7, isw-1, K05C4.4, K06B9.4, K09D9.12, K11H3.4, K11H3.8, K12D12.5, kin-18, klc-1, klp-18,
klp-19, let-363, let-716, let-99, lex-1, lotr-1, lrg-1, M116.5, mct-5, mel-28, memi-1, met-2, mip-1, mip-2, mlst-8, morc-1, mre-11, msh-2, msh-5, msh-6, mut-14, mut-7, nefr-1, nmy-2, nos-1,
npp-10, npp-12, npp-14, npp-15, npp-21, npp-3, npp-6, parg-1, pgap-1, pgl-2, pid-4, pid-5, pold-1, pole-1, polq-1, prg-1, puf-8, R05D3.12, R10H10.7, R119.1, R11D1.1, rad-50, rad-54.L, rcor-1, rev-3,
rga-3, rmh-1, rod-1, rpc-1, rpn-2, rrf-3, rtel-1, sart-3, scc-1, sep-1, set-5, sin-3, slfl-4, smc-4, smc-6, smgl-2, snpc-1.4, snpc-4, spd-5, sumv-1, T07C4.3, T14B4.1, T16G12.6, T23H2.3, T26A5.2,
tbc-2, tbcd-1, tim-1, tpp-2, ubr-5, ufd-3, usp28, vps-18, vps-8, wago-1, wrn-1, xpf-1, Y35H6.3, Y37H2A.18, Y37H2A.7, Y53C10A.1, Y57A10A.1, Y57A10A.2, Y57A10A.4, Y57A10A.7, ythc-2, zim-3, znfx-1, ztf-20, zyg-9
